Organism: Homo sapiens
Source: ChEA3 tissue library, heart
Content: genes co-expressed with the factor in samples of this tissue

Co-expressed genes (300):
ZNF223, WASHC3, C1orf54, EAF2, ZFP69, AC084219.2, ZNF18, KRABD1, ARPC4-TTLL3, ZCWPW1, TSNAXIP1, PFN4, CCDC47, ZHX1-C8orf76, PRIMPOL, CCDC158, LYG1, ZNF182, MCF2, INMT-MINDY4, GDPD1, IL36R, COP1, CDKN2AIP, LHX9,
ZFP91-CNTF, PEX11G, TSKS, RP11-1012A1.4, BTBD8, AC002985.3, CATSPER3, PRRG2, CEP19, IFT54, PSME1, ZNF670, RP11-793H13.10, ZNF622, PPP1R36, TRAPPC13, C10orf95, CCDC62, ZMYND15, CFAP161, C8G, RP1-101G11.2, CHURC1-FNTB, IGLV8-61, TSEN2P1,
NOX3, IFT74, CRTAM, TSLIG2, AC008074.1, SKAP1, IGHV5-51, AQP7P3, GLMN, PMF1-BGLAP, INTS9, WDR25, S100A2, NPM2, EHF, ZNF461, CAPN14, RP5-874C20.8, TMEM217, CEACAM21, RBM34, LRRC27, VWA3A, TTC13, MAGOH,
TTC21A, ZIM2, TFB2M, RAD51C, AIMP1, ELL3, PIWIL4, EFHB, MSL3, SLC25A3, NOP10, AURKC, CRYZ, CNTN2, MTM1, NSMCE2, ALKBH3, WDR49, NEK11, COX7A1, RNASEH2B, CD247, HCST, SHLD1, CES1P1,
PEX3, PARD6A, KIF19, THUMPD2, NFKB1, CTD-2027I19.2, SPIN2B, ATOX1, FAM149A, CD3E, PPP1R21, EIF1, FCRL1, ZNF846, INTS8, LY86, PSME3, MPL, ZNF34, LRRC34, FAM81B, GET3, ENOX1, BIVM-ERCC5, PAK3,
CDKN3, COX7A2, ZNF2, ADAMTS7P1, TREM2, TDRD7, DMC1, HEXIM2, ZNF45, TBC1D10C, ZNF653, RMC1, DCAF6, ZFP1, PLA2G12B, ZNF879, LRRC23, ANGPTL5, CFAP36, PACRGL, TMEM39B, PSAP, VIP, AGMO, LIPT2,
TRIM21, MBIP, RP11-343C2.11, TMEM63C, MTMR14, CALCR, THYN1, MRPS22, EBNA1BP2, INTS14, DNAAF11, ASIC4, MAT2B, SLC4A1AP, ZNF696, FAM13C, ALKBH8, ZFYVE21, SLC35G1, THSD7B, NPY5R, DNAJC24, IMPACT, PLS1, CSDE1,
TRIP4, ZNF285, BECN1, ALOX15B, GLT1D1, DZANK1, UPF2, CYP7B1, GDAP1, NSMAF, MBD2, EXOC3L4, ETFDH, UBE2M, S100A6, KLHDC1, CA9, COG2, RUNDC3B, DTX2P1, TRMT61B, DPEP2, METTL4, CD81, OPTN,
CTD-2192J16.17, MLH1, TANK, HDAC8, FSAF1, MTIF3, RIOK2, TSPAN1, STX4, FRRS1, CHURC1, DCPS, PSMB7, ZNF143, CCDC167, NUDT6, TTC16, SH2D2A, KHK, HDDC2, MRPL47, RBAK-RBAKDN, UBE2F, IFT46, SGK2,
PAK1IP1, UFSP2, CTD-2583A14.10, ANKDD1A, COPS2, RAP1A, VBP1, WSCD2, ZNF576, SPMIP6, PRPF4, SLC9A5, CXCL10, MIER1, CTNNBL1, UTP15, FAM76B, TXNRD3, NSL1, LCA5, ZNF707, MAP7D1, RECQL, ACAD11, PARP6,
UCP1, ACTR5, ATP5MF-PTCD1, NMB, SPA17, RP11-762I7.5, PTS, RWDD3, MUSK, VASP, MAEL, ABHD6, SCGB2B2, CXCL3, RTF2, UBE2K, TOP6BL, STK32C, ZNF346, INO80B, PBDC1, IFT27, AZIN2, IL20RA, VILL,
TOR1AIP1, FLT3LG, MRPS15, ENPP5, LRP5L, FAM114A2, PARN, FRMPD4, ASB14, DNAJA2, ZNF597, VPS26A, TMEM234, ASIP, SAAL1, AC007192.4, PCDH19, RABEP1, C11orf52, PTCD3, P2RX5, SNAPC4, HAUS8, MYL2, MON1A

Transcription factor: ZNF222 (zinc finger protein 222)
